Organism: Saccharomyces cerevisiae S288C
Source: Saccharomyces Genome Database phenotype annotations

Genes whose perturbation gives this phenotype (73):
- AAT2 (aspartate transaminase AAT2): null, classical genetics, resistant to NiCl2 PMID:18394190
- ADF1 (Adf1p): null, classical genetics, resistant to NiCl2 PMID:18394190
- ARO2 (bifunctional chorismate synthase/riboflavin reductase): null, classical genetics, resistant to NiCl2 PMID:18394190
- BRO1 (Bro1p): null, classical genetics, resistant to NiCl2 PMID:18394190
- BSD2 (Bsd2p): null, classical genetics, resistant to NiCl2 PMID:18394190
- BUL1 (ubiquitin-ubiquitin ligase BUL1): null, classical genetics, resistant to NiCl2 PMID:18394190
- CHS5 (Chs5p): null, classical genetics, resistant to NiCl2 PMID:18394190
- CLN3 (cyclin CLN3): null, classical genetics, resistant to NiCl2 PMID:18394190
- DAL81 (Dal81p): null, classical genetics, resistant to NiCl2 PMID:18394190
- DFG16 (Dfg16p): null, classical genetics, resistant to NiCl2 PMID:18394190
- DID2 (Did2p): null, classical genetics, resistant to NiCl2 PMID:18394190
- DID4 (ESCRT-III subunit protein DID4): null, classical genetics, resistant to NiCl2 PMID:18394190
- DOA4 (ubiquitin-specific protease DOA4): null, classical genetics, resistant to NiCl2 PMID:18394190
- EAF7 (Eaf7p): null, classical genetics, resistant to NiCl2 PMID:18394190
- ERP2 (Erp2p): null, classical genetics, resistant to NiCl2 PMID:18394190
- FUR4 (uracil permease): null, classical genetics, resistant to NiCl2 PMID:18394190
- GIM4 (tubulin-binding prefolding complex subunit GIM4): null, classical genetics, resistant to NiCl2 PMID:18394190
- HDA1 (histone deacetylase HDA1): null, classical genetics, resistant to NiCl2 PMID:18394190
- LOA1 (lysophosphatidic acid acyltransferase LOA1): null, classical genetics, resistant to NiCl2 PMID:18394190
- LPD1 (dihydrolipoyl dehydrogenase): null, classical genetics, resistant to NiCl2 PMID:18394190
- MAM3 (Mam3p): null, classical genetics, resistant to NiCl2 PMID:18394190
- MOG1 (Ran GTPase-binding protein MOG1): null, classical genetics, resistant to NiCl2 PMID:18394190
- MVB12 (ubiquitin-binding ESCRT-I subunit protein MVB12): null, classical genetics, resistant to NiCl2 PMID:18394190
- NHX1 (bifunctional K:H/Na:H antiporter NHX1): null, classical genetics, resistant to NiCl2 PMID:18394190
- NNF2 (Nnf2p): null, classical genetics, resistant to NiCl2 PMID:18394190
- NRG1 (transcriptional regulator NRG1): overexpression, classical genetics, increased resistance to NiCl2 PMID:18394190
- PEP8 (retromer subunit PEP8): null, classical genetics, resistant to NiCl2 PMID:18394190
- PRO1 (glutamate 5-kinase): null, classical genetics, resistant to NiCl2 PMID:18394190
- RIM101 (alkaline-responsive transcriptional regulator RIM101): null, classical genetics, resistant to NiCl2 PMID:18394190
- RIM13 (Rim13p): null, classical genetics, resistant to NiCl2 PMID:18394190
- RIM20 (Rim20p): null, classical genetics, resistant to NiCl2 PMID:18394190
- RIM21 (Rim21p): null, classical genetics, resistant to NiCl2 PMID:18394190
- RIM8 (Rim8p): null, classical genetics, resistant to NiCl2 PMID:18394190
- RIM9 (Rim9p): null, classical genetics, resistant to NiCl2 PMID:18394190
- SAP190 (Sap190p): null, classical genetics, resistant to NiCl2 PMID:18394190
- SIF2 (Sif2p): null, classical genetics, resistant to NiCl2 PMID:18394190
- SIS2 (phosphopantothenoylcysteine decarboxylase complex subunit SIS2): null, classical genetics, resistant to NiCl2 PMID:18394190
- SIT4 (type 2A-related serine/threonine-protein phosphatase SIT4): null, classical genetics, resistant to NiCl2 PMID:18394190
- SIW14 (putative tyrosine protein phosphatase SIW14): null, classical genetics, resistant to NiCl2 PMID:18394190
- SND3 (Snd3p): overexpression, classical genetics, increased resistance to NiCl2 PMID:18394190
- SNF7 (ESCRT-III subunit protein SNF7): null, classical genetics, resistant to NiCl2 PMID:18394190
- SNF8 (ESCRT-II subunit protein SNF8): null, classical genetics, resistant to NiCl2 PMID:18394190
- SNX3 (Snx3p): null, classical genetics, resistant to NiCl2 PMID:18394190
- SPT7 (SAGA histone acetyltransferase complex subunit SPT7): null, classical genetics, resistant to NiCl2 PMID:18394190
- SRB8 (Srb8p): null, classical genetics, resistant to NiCl2 PMID:18394190
- SRN2 (ESCRT-I subunit protein SRN2): null, classical genetics, resistant to NiCl2 PMID:18394190
- STP22 (ubiquitin-binding ESCRT-I subunit protein STP22): null, classical genetics, resistant to NiCl2 PMID:18394190
- TAT1 (amino acid transporter TAT1): null, classical genetics, resistant to NiCl2 PMID:18394190
- TED1 (Ted1p): null, classical genetics, resistant to NiCl2 PMID:18394190
- TNA1 (Tna1p): null, classical genetics, resistant to NiCl2 PMID:18394190
- TRE1 (Tre1p): null, classical genetics, resistant to NiCl2 PMID:18394190
- VAM10 (Vam10p): null, classical genetics, resistant to NiCl2 PMID:18394190
- VPS1 (dynamin-like GTPase VPS1): null, classical genetics, resistant to NiCl2 PMID:18394190
- VPS17 (retromer subunit VPS17): null, classical genetics, resistant to NiCl2 PMID:18394190
- VPS20 (ESCRT-III subunit protein VPS20): null, classical genetics, resistant to NiCl2 PMID:18394190
- VPS24 (ESCRT-III subunit protein VPS24): null, classical genetics, resistant to NiCl2 PMID:18394190
- VPS25 (ESCRT-II subunit protein VPS25): null, classical genetics, resistant to NiCl2 PMID:18394190
- VPS27 (ESCRT-0 subunit protein VPS27): null, classical genetics, resistant to NiCl2 PMID:18394190
- VPS28 (ESCRT-I subunit protein VPS28): null, classical genetics, resistant to NiCl2 PMID:18394190
- VPS29 (retromer subunit VPS29): null, classical genetics, resistant to NiCl2 PMID:18394190
- VPS30 (beclin 1): null, classical genetics, resistant to NiCl2 PMID:18394190
- VPS35 (retromer subunit VPS35): null, classical genetics, resistant to NiCl2 PMID:18394190; null, classical genetics PMID:24740878
- VPS36 (ESCRT-II subunit protein VPS36): null, classical genetics, resistant to NiCl2 PMID:18394190
- VPS38 (Vps38p): null, classical genetics, resistant to NiCl2 PMID:18394190
- VPS4 (AAA family ATPase VPS4): null, classical genetics, resistant to NiCl2 PMID:18394190
- VPS5 (sorting nexin 1): null, classical genetics, resistant to NiCl2 PMID:18394190
- VPS60 (Vps60p): null, classical genetics, resistant to NiCl2 PMID:18394190
- VPS8 (CORVET complex membrane-binding subunit VPS8): null, classical genetics, resistant to NiCl2 PMID:18394190
- VTA1 (Vta1p): null, classical genetics, resistant to NiCl2 PMID:18394190
- VTC1 (Vtc1p): null, classical genetics, resistant to NiCl2 PMID:18394190
- VTC4 (Vtc4p): null, classical genetics, resistant to NiCl2 PMID:18394190; null, classical genetics PMID:34070801
- VTC5 (Vtc5p): null, classical genetics, resistant to NiCl2 PMID:18394190
- YLR001C (uncharacterized protein): null, classical genetics, resistant to NiCl2 PMID:18394190

Phenotype: metal resistance: increased (nickel(2+))
Parent terms: is a metal resistance: increased
